PAPPA-AS2
Homo sapiens, Enrichr library lncHUB lncRNA Co-Expression

Set type: genes whose expression correlates most with the named gene across public RNA-seq samples
Resource: https://amp.pharm.mssm.edu/lnchub/

Genes (100):
- ACYP2 (acylphosphatase 2)
- ADGRA1 (adhesion G protein-coupled receptor A1)
- APLP1 (amyloid beta precursor like protein 1)
- ASTN2 (astrotactin 2)
- ATP6V0E2 (ATPase H+ transporting V0 subunit e2)
- B4GAT1 (beta-1,4-glucuronyltransferase 1)
- BEGAIN (brain enriched guanylate kinase associated)
- BEX1 (brain expressed X-linked 1)
- C14orf132 (chromosome 14 open reading frame 132)
- C1QL1 (complement C1q like 1)
- CADPS (calcium dependent secretion activator)
- CAMK2B (calcium/calmodulin dependent protein kinase II beta)
- CDS2 (CDP-diacylglycerol synthase 2)
- CLASP2 (cytoplasmic linker associated protein 2)
- CLIP3 (CAP-Gly domain containing linker protein 3)
- CPT1C (carnitine palmitoyltransferase 1C)
- CRMP1 (collapsin response mediator protein 1)
- DCLK2 (doublecortin like kinase 2)
- DMRTC1 (DMRT like family C1)
- DMRTC1B (DMRT like family C1B)
- DNER (delta/notch like EGF repeat containing)
- DPP6 (dipeptidyl peptidase like 6)
- DUSP26 (dual specificity phosphatase 26)
- ELAVL4 (ELAV like RNA binding protein 4)
- FAM13C (family with sequence similarity 13 member C)
- FAM171B (family with sequence similarity 171 member B)
- FAM219B (family with sequence similarity 219 member B)
- FMN2 (formin 2)
- GABARAPL2 (GABA type A receptor associated protein like 2)
- GARNL3 (GTPase activating Rap/RanGAP domain like 3)
- GDI1 (GDP dissociation inhibitor 1)
- GNAO1 (G protein subunit alpha o1)
- GPR162 (G protein-coupled receptor 162)
- GPR173 (G protein-coupled receptor 173)
- HABP4 (hyaluronan binding protein 4)
- ICA1L (islet cell autoantigen 1 like)
- IGIP (IgA inducing protein)
- JPH4 (junctophilin 4)
- KCNQ2 (potassium voltage-gated channel subfamily Q member 2)
- LRP2BP (LRP2 binding protein)
- LRRC49 (leucine rich repeat containing 49)
- LRRC4B (leucine rich repeat containing 4B)
- MAP6 (microtubule associated protein 6)
- MAPK8IP1 (mitogen-activated protein kinase 8 interacting protein 1)
- MAPRE3 (microtubule associated protein RP/EB family member 3)
- MATCAP1 (microtubule associated tyrosine carboxypeptidase 1)
- MORN4 (MORN repeat containing 4)
- NAP1L5 (nucleosome assembly protein 1 like 5)
- NCAM1 (neural cell adhesion molecule 1)
- NDRG4 (NDRG family member 4)
- NIM1K (NIM1 serine/threonine protein kinase)
- NLRP1 (NLR family pyrin domain containing 1)
- NOVA2 (NOVA alternative splicing regulator 2)
- NYAP1 (neuronal tyrosine phosphorylated phosphoinositide-3-kinase adaptor 1)
- PCDHGA11 (protocadherin gamma subfamily A, 11)
- PCDHGA3 (protocadherin gamma subfamily A, 3)
- PCDHGA4 (protocadherin gamma subfamily A, 4)
- PCDHGA5 (protocadherin gamma subfamily A, 5)
- PCDHGA6 (protocadherin gamma subfamily A, 6)
- PCDHGA7 (protocadherin gamma subfamily A, 7)
- PCDHGA8 (protocadherin gamma subfamily A, 8)
- PCDHGB3 (protocadherin gamma subfamily B, 3)
- PCDHGB4 (protocadherin gamma subfamily B, 4)
- PCDHGB5 (protocadherin gamma subfamily B, 5)
- PHF21B (PHD finger protein 21B)
- PHYHIPL (phytanoyl-CoA 2-hydroxylase interacting protein like)
- PIANP (PILR alpha associated neural protein)
- POU6F1 (POU class 6 homeobox 1)
- PPP2R2B (protein phosphatase 2 regulatory subunit Bbeta)
- PPP2R5B (protein phosphatase 2 regulatory subunit B'beta)
- RAB39B (RAB39B, member RAS oncogene family)
- RAB41 (RAB41, member RAS oncogene family)
- RASA4 (RAS p21 protein activator 4)
- REEP2 (receptor accessory protein 2)
- RGS11 (regulator of G protein signaling 11)
- RIC3 (RIC3 acetylcholine receptor chaperone)
- RIPPLY2 (ripply transcriptional repressor 2)
- RNF112 (ring finger protein 112)
- RUFY3 (RUN and FYVE domain containing 3)
- RUNDC3A (RUN domain containing 3A)
- SLC22A17 (solute carrier family 22 member 17)
- SMIM45 (small integral membrane protein 45)
- TAGLN3 (transgelin 3)
- TCEAL2 (transcription elongation factor A like 2)
- TCEAL5 (transcription elongation factor A like 5)
- TCEAL7 (transcription elongation factor A like 7)
- TERF2IP (TERF2 interacting protein)
- TLCD3B (TLC domain containing 3B)
- TMEM145 (transmembrane protein 145)
- TMEM179 (transmembrane protein 179)
- TMIE (transmembrane inner ear)
- TRPC1 (transient receptor potential cation channel subfamily C member 1)
- TSTD2 (thiosulfate sulfurtransferase like domain containing 2)
- TTBK1 (tau tubulin kinase 1)
- TUB (TUB bipartite transcription factor)
- UNC80 (unc-80 subunit of NALCN channel complex)
- YPEL4 (yippee like 4)
- ZCCHC18 (zinc finger CCHC-type containing 18)
- ZNF25 (zinc finger protein 25)
- ZNF540 (zinc finger protein 540)
